Set: melanocyte
Organism: Homo sapiens
Source: Harmonizome dataset GeneRIF Biological Term Annotations
Set type: biological term
Association: gene-biological term associations from literature-supported statements describing functions of genes
Measurement: association by literature curation
An epidermal cell that produces melanin. (BRENDA Tissue and Enzyme Source Ontology, BTO_0000847)

Genes (62):
- SOX10 (SRY-box transcription factor 10)
- COL17A1 (collagen type XVII alpha 1 chain)
- SEMA4D (semaphorin 4D)
- SERPINE1 (serpin family E member 1)
- KIT (KIT proto-oncogene, receptor tyrosine kinase)
- CALR (calreticulin)
- GRM1 (glutamate metabotropic receptor 1)
- FOXD3 (forkhead box D3)
- WNT3A (Wnt family member 3A)
- VEGFA (vascular endothelial growth factor A)
- DICER1 (dicer 1, ribonuclease III)
- GLRA1 (glycine receptor alpha 1)
- TYR (tyrosinase)
- BRAF (B-Raf proto-oncogene, serine/threonine kinase)
- MLANA (melan-A)
- AKT2 (AKT serine/threonine kinase 2)
- IRF4 (interferon regulatory factor 4)
- CDH3 (cadherin 3)
- DDR1 (discoidin domain receptor tyrosine kinase 1)
- NRG1 (neuregulin 1)
- FZD3 (frizzled class receptor 3)
- THBD (thrombomodulin)
- BAP1 (BRCA1 associated deubiquitinase 1)
- POMC (proopiomelanocortin)
- AIRE (autoimmune regulator)
- PPARG (peroxisome proliferator activated receptor gamma)
- FGF2 (fibroblast growth factor 2)
- ERBB3 (erb-b2 receptor tyrosine kinase 3)
- CD151 (CD151 molecule (Raph blood group))
- DCT (dopachrome tautomerase)
- CTNNB1 (catenin beta 1)
- MC4R (melanocortin 4 receptor)
- MMP2 (matrix metallopeptidase 2)
- HPS3 (HPS3 biogenesis of lysosomal organelles complex 2 subunit 1)
- PAX3 (paired box 3)
- TP53 (tumor protein p53)
- MITF (melanocyte inducing transcription factor)
- HMOX1 (heme oxygenase 1)
- SOX2 (SRY-box transcription factor 2)
- OSM (oncostatin M)
- ATRN (attractin)
- RAB27A (RAB27A, member RAS oncogene family)
- CD9 (CD9 molecule)
- TYRP1 (tyrosinase related protein 1)
- AXL (AXL receptor tyrosine kinase)
- TRPM1 (transient receptor potential cation channel subfamily M member 1)
- UCN (urocortin)
- DKK1 (dickkopf Wnt signaling pathway inhibitor 1)
- MMP9 (matrix metallopeptidase 9)
- PTGFR (prostaglandin F receptor)
- MC1R (melanocortin 1 receptor)
- CCN3 (cellular communication network factor 3)
- KITLG (KIT ligand)
- DEFB103B (defensin beta 103B)
- RB1 (RB transcriptional corepressor 1)
- PRKCZ (protein kinase C zeta)
- PMEL (premelanosome protein)
- GPNMB (glycoprotein nmb)
- STAT3 (signal transducer and activator of transcription 3)
- MET (MET proto-oncogene, receptor tyrosine kinase)
- BCL2 (BCL2 apoptosis regulator)
- CRH (corticotropin releasing hormone)
